Organism: Homo sapiens
Source: GTRD 20.06
Method: at least one ChIP-seq meta-cluster of the factor in the promoter, -1000 to +100 bp from the transcription start site

Bound genes (4):
ANKRD36BP2, LINC02024, TFF1, TP53

Factor: Q6LC06
